Human immunodeficiency virus type 1 (RF/HAT ISOLATE): curated Gene Ontology annotations
Source: UniProt-GOA
Evidence codes: ISS sequence or structural similarity

host cell plasma membrane (cellular component, GO:0020002)
- gag (Gag polyprotein): located in, ISS
- env (Envelope glycoprotein gp160): located in, ISS

virion membrane (cellular component, GO:0055036)
- gag: located in, ISS

clathrin-dependent endocytosis of virus by host cell (biological process, GO:0075512)
- env: involved in, ISS

fusion of virus membrane with host plasma membrane (biological process, GO:0019064)
- env: involved in, ISS

viral protein processing (biological process, GO:0019082)
- env: involved in, ISS

virion attachment to host cell (biological process, GO:0019062)
- env: involved in, ISS
